sulfate transmembrane transporter activity
Aspergillus nidulans FGSC A4, Gene Ontology annotations

Enables the transfer of sulfate ions, SO4(2-), from one side of a membrane to the other.

Identifier: GO:0015116
Synonyms: sulphate transporter activity
Parent terms: is a sulfur compound transmembrane transporter activity
Child terms with annotated genes: secondary active sulfate transmembrane transporter activity (1)
Aspect: molecular function
Evidence codes: IBA biological aspect of ancestor; IDA direct assay; IEA electronic annotation; IMP mutant phenotype

Genes annotated directly (4):
- ANIA_00066 (putative mitochondrial oxaloacetate transporter (Oac)): enables, IEA
- ANIA_02730 (sulfate permease sB): enables, IDA PMID:17223367; IMP PMID:10572125; IMP PMID:5671427; IBA
- ANIA_03157 (SulP family inorganic anion transporter): enables, IBA
- ANIA_06254 (protein dicA): enables, IBA
